Relations of Homo sapiens RGS9 in curated interaction databases, through Pathway Commons

RGS9 interacts with ACTN2 (BioGRID) [PMID 16510730]; ACTN4 (BioGRID) [PMID 16510730]; ADRB2 (BioGRID) [PMID 24561123]; DRD3 (BioGRID) [PMID 32828283]; GNAO1 (BioGRID) [PMID 21511947]; GNAT1 (HPRD) [PMID 12119397]; GNB5 (IntAct/BioGRID/HPRD) [PMID 12119397, 21511947, 28514442, 33961781]; GRIN1 (BioGRID) [PMID 16510730]; GUCY2D (HPRD) [PMID 11485301]; HSP90AB1 (IntAct) [PMID 22939624]; MLST8 (HPRD) [PMID 12119397]; PRKN (BioGRID) [PMID 35256949]; PRPF40B (IntAct/BioGRID) [PMID 28514442, 33961781]; RBM25 (IntAct/BioGRID) [PMID 28514442, 33961781]; RGS7BP (BioGRID) [PMID 16867977, 21511947]; RGS9BP (BioGRID/HPRD) [PMID 12119397, 21511947]; SF3A3 (IntAct/BioGRID) [PMID 30021884].